negative regulation of translational initiation
Bos taurus, Gene Ontology annotations

Any process that stops, prevents, or reduces the frequency, rate or extent of translational initiation.

Identifier: GO:0045947
Synonyms: down regulation of translational initiation; down-regulation of translational initiation; downregulation of translational initiation
Parent terms: is a regulation of translational initiation; is a negative regulation of translation
Regulates: negatively regulates translational initiation
Child terms with annotated genes: negative regulation of translational initiation in response to stress (2); negative regulation of cytoplasmic translational initiation (1)
Aspect: biological process
Evidence codes: IBA biological aspect of ancestor; IEA electronic annotation; ISS sequence or structural similarity

Genes annotated directly (6):
- EIF4EBP3 (eukaryotic translation initiation factor 4E binding protein 3): involved in, IEA; IBA
- RBM4 (RNA binding motif protein 4): involved in, ISS; IEA
- EIF4EBP1 (eukaryotic translation initiation factor 4E binding protein 1): involved in, IEA; ISS; IBA
- GIGYF1 (GRB10 interacting GYF protein 1): involved in, IBA
- C14H8orf88 (chromosome 14 C8orf88 homolog): involved in, IBA
- AGO2 (argonaute RISC catalytic component 2): involved in, IEA; ISS

Genes annotated directly: involved in, IEA (5):
EIF4EBP2, LARP1, PAIP2B, TPR, PAIP2

Further genes annotated to more specific terms (3):
- EIF2AK4 (eukaryotic translation initiation factor 2 alpha kinase 4)
- EIF2S1 (eukaryotic translation initiation factor 2 subunit alpha)
- RPL13A (ribosomal protein L13a)
